negative regulation of mitochondrial membrane potential
Mus musculus, Gene Ontology annotations

Any process that stops, prevents, or reduces the frequency, rate or extent of establishment or extent of a mitochondrial membrane potential, the electric potential existing across any mitochondrial membrane arising from charges in the membrane itself and from the charges present in the media on either side of the membrane.

Identifier: GO:0010917
Synonyms: reduction of mitochondrial membrane potential
Parent terms: is a negative regulation of membrane potential; is a regulation of mitochondrial membrane potential
Aspect: biological process
Evidence codes: IDA direct assay; IEA electronic annotation; IMP mutant phenotype; ISO sequence orthology; ISS sequence or structural similarity

Genes annotated directly (10):
- Pmaip1 (phorbol-12-myristate-13-acetate-induced protein 1): involved in, IDA PMID:14699081
- Slc25a27 (solute carrier family 25, member 27): involved in, ISO; IEA
- Pip5kl1 (phosphatidylinositol-4-phosphate 5-kinase-like 1): involved in, ISS; IEA; ISO
- Prelid1 (PRELI domain containing 1): involved in, ISS; IEA; ISO
- Bax (BCL2-associated X protein): involved in, ISS; ISO
- Bnip3 (BCL2/adenovirus E1B interacting protein 3): involved in, ISO; IEA
- Arl6ip5 (ADP-ribosylation factor-like 6 interacting protein 5): involved in, IEA; ISO
- Mtch2 (mitochondrial carrier 2): acts upstream of or within, IMP (occurs in hematopoietic stem cell) PMID:26219591
- Bnip3l (BCL2/adenovirus E1B interacting protein 3-like): involved in, IEA
- Rnf122 (ring finger protein 122): involved in, ISS; IEA; ISO

Genes annotated directly: involved in, ISO (4):
Adcy10, Mapt, Prkce, Trpv1
